# DALv2 lineage neuron

Organism: Drosophila melanogaster
Source: Alliance of Genome Resources curated wild-type expression

Any neuron (FBbt:00005106) that develops from some neuroblast DALv2 (FBbt:00050136).

Genes expressed here (1):
- ccb (central complex broad): (prepupal stage P3, in situ reporter) PMID:24605774; (pharate adult stage P13, in situ reporter) PMID:24605774; 25 more

Further genes annotated to more specific terms (19):
5-HT2A, 5-HT7, Alp4, ChAT, D, Dop1R1, drk, FMRFa, ftz, hec, lilli, Nmdar2, oc, pdm3, Poxn, PyK, Sema1a, SLC5A11, Trhn

Identifier: FBbt:00100643
Synonyms: DALv2 lineage neuron; EBa1 lineage neuron; Ppd5 lineage neuron
Parent terms: is a anterior ectoderm derivative; is a CNS neuron
Child terms with annotated genes: adult EBa1 lineage neuron (20)
